GO term: protein-lysine 6-oxidase activity
Species: Bos taurus
Database: Gene Ontology annotations
Description: Catalysis of the reaction: L-lysyl-[protein] + O2 + H2O = (S)-2-amino-6-oxohexanoyl-[protein] + H2O2 + NH4+.
Identifier: GO:0004720
Parent terms: is a oxidoreductase activity, acting on the CH-NH2 group of donors, oxygen as acceptor; is a catalytic activity, acting on a protein
Aspect: molecular function
Evidence codes: EXP inferred from experiment; IBA biological aspect of ancestor; IEA electronic annotation; ISS sequence or structural similarity

Genes annotated directly (5):
- LOXL2 (lysyl oxidase like 2): enables, IEA; ISS; IBA
- LOXL1 (lysyl oxidase like 1): enables, EXP PMID:11684696; IEA; ISS; IBA
- LOX (lysyl oxidase): enables, IEA; ISS; IBA
- LOXL3 (lysyl oxidase like 3): enables, IEA; IBA
- LOXL4 (lysyl oxidase like 4): enables, IEA; IBA; ISS
